Organism: Homo sapiens
Source: Harmonizome dataset DisGeNET Gene-Disease Associations
Set type: disease
Association: gene-disease associations curated from genetic association studies
Measurement: genetic association by data aggregation from genome-wide association and other genetic association studies

Genes (180):
DNMT1, TLR4, PCDH17, TFF3, SCN7A, GAST, SERPINA1, PRKCB, CHGA, TPO, FOXP3, ACE, SLC30A10, L1CAM, A2ML1, CEACAM5, HPGD, XPC, ZNF3, SFXN1, AREG, PIK3CB, SST, AICDA, ATP4A,
OGG1, CXCL8, PGA3, DLEC1, TMED7-TICAM2, FAS, VEGFA, PGC, BCL2, NDUFA13, GSTP1, CLDN11, KDR, CYP2E1, SPP1, MUC2, PDLIM7, TLR2, LEP, RALGAPB, TFF2, PTEN, SLC30A8, VTCN1, TTF1,
MT-CO2, IL10, GAB1, MMP9, SCLY, ERCC4, PIK3CA, PSCA, MZF1, KRAS, TNF, CTNNB1, AKT1, DMBT1, ACACA, NAGLU, CYP3A4, RBM45, TGFA, GHRL, RPS12, IL11, CCKBR, AIRE, NBAS,
SMOX, CD44, RASSF10, ODC1, RNF180, CYP2C19, ERCC8, PLCE1, IFNG, SLFN5, PRKCH, KLHL6, PDC, TICAM2, CDH1, PTPN11, TAL1, MUC1, IL1A, APBA2, APC, ACP1, FASLG, HDAC6, CCL2,
IL1RN, GAD1, PSMD9, S100A8, RIOX2, NKX2-1, PRKAA1, CBX7, AHR, PCDH10, ANGPT1, IL1B, MUC5B, ALDH2, JRK, CDX1, HLA-DQA1, TMED7, FOXJ1, TFF1, MUC6, CDKN2A, ERCC5, TM7SF2, UFM1,
GPI, MPO, MGST1, CLDN18, ANGPT2, MLN, SHH, TLR1, ZNRD2, EGF, ERCC6, BGN, PNPLA4, STAT3, DCTN6, CD68, BMS1, PSME1, IL6, IFNGR1, PTGS2, VPS51, RAB27A, TRAF1, CDX2,
MEN1, GSTM1, TP53, KRT7, IL2, PIK3CD, ALB, HLA-DRB1, MTA1, PIK3CG, EGFR, DCN, DLK1, CRP, ABO, CASP3, IFI27, SAT2, PRRT2, DDB2, PGPEP1, RUNX3, HLA-DQB1, IL4R, LTA,
PRKCA, NGLY1, ATP4B, NOS2, GSTT1

Gene set: Gastritis, Atrophic
Link: https://www.disgenet.org/browser/0/1/0/C0017154
